Organism: Rattus norvegicus
Source: MSigDB C2, Enrichment Map gene sets
Note: members projected from human orthologs

Genes (46):
Hras, Rab7a, Tiam1, Zbtb33, Ctnnb1, Arf6, Dsp, Mmp3, Ctnna1, Bdnf, Cdh1, Gfra1, Snx1, Src, Dnm2, Crebbp, Met, Gdnf, Fyn, Adam10, Igf2, Nme1, Ctnnd1, Igf1r, Iqgap1,
Abl1, Rac1, Egfr, Mmp7, Rin2, Rab5a, Slit1, Ptpn6, Cdh2, Gna12, Cables1, Gna13, Egf, Ntrk2, Casp3, Hgs, Ret, Robo1, Jup, Ptpn1, Cbll1

Pathway: PID_AJDISS_2PATHWAY
